microRNA set: glutamate dehydrogenase [NAD(P)+] activity (GO:0004353)
Species: Mus musculus
Database: miEAA, GO Annotations indirect mature

microRNAs (2):
- mmu-miR-758-3p
- mmu-miR-15a-5p
